Organism: Homo sapiens
Source: miEAA, NPInter mature

microRNAs (1):
- hsa-miR-874-3p

microRNA set: SCGB2B3P
